Organism: Homo sapiens
Source: Harmonizome dataset TISSUES Text-mining Tissue Protein Expression Evidence Scores
Set type: tissue
Association: protein-tissue associations from automated text-mining of biomedical literature
Measurement: association by text-mining

Genes (2473):
CSH2, CSH1, FLT1, PGF, HLA-G, ALPG, ALPP, HSD11B2, INS, ALPL, IGF1, LEP, IGF2, LNPEP, LGALS1, PSG9, AFP, HSD3B1, PAPPA, GCM1, TNF, ASCL2, ICAM1, NOS3, F3,
CYP19A1, FN1, CD34, SERPINH1, INSR, CRH, IGFBP1, ERVFRD-1, LGALS13, ALB, HPGD, VEGFA, ERVW-1, ABCG2, VCAM1, SELE, VWF, ELAVL3, ERV3-1, POMC, IL1B, PHLDA2, PLAC1, HSD17B1P1, F2R,
STS, PLG, IL6, TFPI2, SLC2A1, EDN1, FCGRT, GH1, KNG1, HSD11B1, PRL, ARSH, MMP9, CDH5, TF, SLC38A2, PAPPA2, HBA1, SOD2, ESX1, INSL4, HBA2, MMP2, HSD17B6, IDO1,
FGF2, KDR, STOX1, FTH1, TGFB1, F2, GH2, THBD, FTL, CD44, CD79A, DECR1, CTBS, CDKN1C, IGFBP3, S100G, F5, GSTA1, ABCB1, HLA-C, GNRH1, PTHLH, ANXA5, GSTA2, GSTA3,
GSTA4, THY1, GPX1, HIF1A, TFRC, ADM, PAEP, CASP3, LEPR, ENPEP, IGF2R, GPX4, GPX5, RNASEH2A, IL1A, CXCL8, DNAH8, PEG10, GLS2, FST, F8, SERPINC1, ACE, NANOG, GSTM2,
PLAT, HSD17B1, AKT1, KRT18, SERPINB2, PIGF, TIMP2, HLA-B, NOTCH1, TFPI, REN, PTGS2, PPARG, SULT2A1, FGF1, MAOA, KISS1, HLA-A, SLC38A1, MCAM, UCN, ANXA2, HLA-E, TRPV6, PLA2G1B,
MGAM, FGR, TIMP1, PTH, FOLR2, SLC13A4, PSG1, CDH1, UNK, ADAM12, FOLR1, GJA1, SCARB1, SERPINE1, PLAU, KISS1R, ESR1, KRT7, NR3C1, PGR, CD36, ACTG1, GAPDH, PEG3, SLC22A11,
FASLG, PROK1, ANG, CD4, PTGS1, CRHBP, ACTB, CYP2B6, MTHFR, CGB8, CGB3, CYP27B1, COL18A1, STAR, CAT, CSF1R, PSG8, SLC22A9, BAX, RNH1, CSF2, AKR1B1, ESRRB, TLR4, SLC22A3,
SCARB2, CGB7, HGF, ANGPT1, CGB5, SLC29A1, SEBOX, TP53, SLC2A3, SULT1E1, WDR20, SLC29A2, PCDH12, HPSE, CTSC, AKR1C1, SNRPN, SLC1A5, EDNRA, FGF4, NCAM1, CCL2, NPPA, HMOX1, EOLA2,
LAMA2, INHA, SERPINA6, PZP, PSG3, PSG6, JUN, PSG5, CYP1A1, HSD17B2, EOMES, MNX1, F7, DLX4, ACP3, HAND1, EGFR, TAP1, PCNA, SLC38A4, TIMP3, LAMB2, OCLN, DIO3, OLR1,
IL10, DNTT, CD9, GBA1, LAP3, ANGPT2, CRP, CD68, CP, GLB1, GHRL, CSF1, GRB10, ESAM, FSTL3, TTPA, ANXA1, TFAP2A, MAOB, MMP14, AGT, EDN3, PLIN2, OCM2, DCN,
SOX2, CALM2, OCM, CSN1S1, LPL, TJP1, PROS1, COMT, SELP, CALM3, CALM1, LDLR, IGFBP2, SPINT1, MIR210, PDGFB, SLCO2B1, TCN2, FDX1, CSHL1, TXN, CDX2, GOT2, GHRH, ALPI,
ABCC2, NT5E, SRC, GUSB, DNMT3B, TSPO, TIE1, MMP1, PLAGL1, ANPEP, GHR, PPIG, ATR, CUL7, MMP26, MCF2, MET, ITGB3, CD55, B2M, FBXW8, CAV1, GNRHR, IGF1R, GJB3,
SLC27A1, NCOA6, SLC3A2, PTGIR, GDF15, GSTP1, AOC2, CTSS, FLT4, SDF4, S100P, CALCA, DLK1, HTRA1, CTSD, ATP2B1, SLC52A1, TRIM21, SLC7A5, CHAT, MRPS7, G6PD, CTSB, AGTR1, TLR2,
APOH, TGFB2, ENDOU, LIPG, CRHR2, MIF, RHD, PROKR1, TRPV5, SRPX2, HK1, SLC27A4, PPARA, CNTN5, CRLF1, GCG, CAPN6, MME, EBAG9, NR3C2, IFNA1, MTOR, CXCL12, CPM, PTGIS,
P4HB, TTR, NES, GSR, RXRA, AKR1C3, SULT2B1, DLX3, TERT, ZNF331, TBXA2R, TEAD3, JAM3, SLC22A20P, ACVR2A, UNG, SLC7A1, GPX3, C5AR1, PROCR, ACE2, RETN, GYPC, PSG2, IL4,
HRAS, ITGA2, MFSD2A, APOA1, GNRH2, PRDX5, CASP8, DNMT1, VDR, MANEA, SP1, BCAT2, SLC6A6, ITGAM, ARSA, IFI30, TYMP, TGFB3, DPP4, IL1RN, GATA2, CTSZ, FCGR1A, CRHR1, MAPK3,
SLC7A2, EFL1, ATP7A, STAT3, ITGA4, ITGA5, ITGB1, CD46, SERPIND1, LILRB2, CD59, CD209, GPI, SLC6A2, SERPINB1, SLC11A2, CYP24A1, SPTB, HYAL2, PYGB, PYGL, TRH, APOB, PYGM, ENG,
SELL, POR, TNFRSF1A, IL2, SOCS3, PRLR, AOC3, PRSS8, OXTR, ID2, NAMPT, HLA-F, HCG4P11, FOS, ATP6V0A2, TFEB, EDN2, KCNQ1, ABCC1, FLVCR1, ANXA6, EPAS1, MAPK14, NID1, CDH11,
JAG1, RNASE8, SLC30A1, CREB1, BCL2, BCAT1, SPP1, BCHE, PTGES, PHACTR2, TSKU, ABCC3, GPR83, ZDBF2, CTSL, NLRP7, CADM1, HPGDS, EDNRB, LILRB1, OR2T33, LEUTX, SRY, ANXA3, CALB1,
PSMC6, NNAT, SGCE, LGALS3, RHCE, PLET1, TAC1, OSBPL5, RASA1, SLC7A8, AGTR2, ACHE, MMP16, TRO, JUP, NFKBIA, DSP, THPO, ESR2, OR10K1, SHBG, SERPINA4, GGT1, GUCY2C, APEH,
OR2T10, MMP15, DSCR4, LRP2, S100A6, NPR1, CYP21A2, PIK3CG, PTGFR, CLIC3, HBEGF, GJB5, TFAP2C, LRRC28, PCSK4, BDKRB1, ENO2, IGSF3, CGA, PPARD, GTF2E1, ITGA1, ODC1, CTNNA3, FUT4,
IFNG, HPR, LOX, SERPINB6, PTPN11, CD163, PSG4, RYBP, COMMD1, KNL1, CD19, SLCO4A1, AQP3, NPY, BDKRB2, G6PC1, HP, TTC34, NR5A1, GPC3, TXNDC9, HGFAC, CPD, MAGEA3, GJB2,
ELANE, NAP1L5, SLC10A6, CXCL10, MAP2K1, PTN, CD86, PROM1, LPA, ABCA1, CTSA, ID1, SLC40A1, PRIM1, SDC1, GCH1, KLRC3, SERPINF2, OPRPN, GJA5, FLNB, SLC30A4, TNFSF10, HYAL4, EZR,
HADHA, STK24, ADIPOR1, ICAM2, HSPA4, FGFR1, ABO, COL4A2, SERPINB9, ITGA2B, SLC2A9, RLN2, SLC27A3, PKM, MAGEA1, PRDX6, F9, TNFRSF1B, MMP8, BGLAP, FZD9, POU5F1, PREP, AVP, MMP25,
CCR5, MCM7, PARP1, ADA, SST, IL3, LYZ, SLC22A8, SLC16A2, RBP4, LVRN, MBTPS1, RUNX2, NOSTRIN, JAK2, HEXB, AHR, CLDN1, HEXD, APOE, BMP4, NAP1L4, DDAH2, SPINT2, KRT8,
AQP8, BGN, FLT3, MLX, ELF5, SMAD2, SLC10A4, F13A1, CST3, CKMT1B, GOT1, MCM8, SLC26A4, TLR3, ADCY2, CYP3A4, CDA, VGLL1, PTGDS, GAGE10, SMG9, ADIPOR2, SMPD1, CASP9, RUNX1,
PRDX3, EIF2AK3, PKLR, COL4A1, P2RY2, PAK2, CDC42, CX3CL1, HTRA4, COL21A1, SPTA1, SLCO1B1, RTCB, ACVR1C, HS3ST3B1, CD40, TBP, CDK5RAP3, MMP3, POFUT3, SDC4, SDC2, CBS, MAPK8, RNASE1,
MPO, SLC39A8, AANAT, P2RY11, PPAN-P2RY11, HAMP, UCN2, COL13A1, PDE9A, CYP3A7, P2RY6, PRDX1, RFTN2, TMED2, HPX, HSD3B2, ABCB4, DYNC1I2, SOD3, ENGASE, ERP29, SLC26A2, COLEC10, DBT, PKD2,
TNNT2, GATA3, S100B, CCN2, IRS1, CA2, PDE3A, EFNB2, ERAP1, CALR, POU2F3, NRP1, CEACAM1, TNNI3, MIB1, FZD10, HBD, KLRD1, SLC46A1, THRSP, TG, SERPINA12, CCN1, CALCRL, BDNF,
STK26, TMEM150A, PRDX2, PEX10, LGALS7, TROAP, CLEC4M, POU5F1B, SLC22A10, PRNP, UGT1A4, PFKFB3, PRIM2, EPHB4, KLKB1, GSTM1, CHPF2, DNM2, SLC16A10, TOP1, AQP9, CYSLTR2, CYP2F1, PRG3, NOTCH2NLA,
IFNGR1, JAM2, SLC10A1, SLC22A2, CXCL1, SERPINA7, NOTCH2, HOXB2, CYP2E1, TBXAS1, SOX15, OR4F29, ITGAL, PROKR2, ETV4, AGER, CD80, MUC1, LAMA5, GATM, SLC28A2, DHX34, BSG, SERPINB5, CD177,
CTAG2, OR6B2, LYVE1, CSF3R, FOXP3, CCL3, RNF130, PDYN, GHSR, GPANK1, LDHA, BCL2L1, SLC67A1, ACP1, FOLR3, NFE2L3, SLC2A6, CXCR4, LIFR, ZDHHC22, CCND1, HEPH, HNF4A, CDIPT, SLC13A3,
AR, CNR1, CYP11A1, IGHJ6, TIGD5, ANK1, XKR3, ICAM3, PER1, ETS1, FGFR2, STAT1, OR10T2, IGFBP5, CAPN5, NAT1, ZNF480, CPXM2, EPOR, TIMP4, MMP10, UGT1A1, FGF22, NTN1, NFE2,
SERPINE2, VBP1, RBM12B, CD69, RAI14, PSG11, PCLAF, SLC47A1, COL4A3, ATP6AP2, ADAM10, RPSA, ANXA8, TMED7, DIO2, ERBB2, MBP, PSMA7, TEK, INSL6, SERPINA1, CHMP5, VHL, FURIN, SLC6A4,
BLVRA, ITGA6, ARHGEF16, FBLN1, SLC5A5, HLCS, CYP1A2, TPK1, SFMBT2, ADRB2, SLC24A3, MAP2K2, TCF4, MAS1, SERPINB11, EIF4EBP1, TPBG, ISCU, PLA2G2A, PTPN3, HSP90B1, CLEC10A, MAPK1, DNMT3A, WNT2,
UBTF, GC, M6PR, HRG, KRT83, ITGB4, CUEDC1, GANAB, SLCO4C1, KRT19, DNMT3L, HS6ST1, RB1, NPS, OR1J2, UCN3, KLF10, RSL1D1, DDX11L8, ITGAV, NGF, IGFBP6, CENPV, UNC5B, CMA1,
IL36RN, STARD7, H2BC26, PSMG2, H2BC18, H2BC9, H2BC5, TCL1A, HES2, MKI67, SOX17, ANXA4, PDGFRB, NPPC, UGT1A7, PRF1, H2BC1, VEGFC, HES4, ENPP2, SPRY4, BYSL, PLEKHH1, FABP4, MORC4,
DIRC1, UGT1A10, SLC2A2, UGT1A8, UGT1A5, HOXB4, CBR1, YTHDF2, CD33, RBP1, CCL14, FGF7, PAOX, CDK2, YAF2, VAT1, ITGA3, ADAMTS14, H2BC7, H2BC4, GSS, DYSF, ECE1, HSD17B3, CX3CR1,
ENO1, WT1, GJA10, MRPL11, MECOM, HOXA10, KLK1, KAT14, UTS2, STAB2, HLA-DRB1, ZNF597, MTNR1A, UGT1A9, DHRS9, SFTPB, SLPI, RAB18, PTPRC, ITGB2, SPRY1, GRP, THBS1, MPP7, MEOX2,
SLC5A3, C1QBP, ADM2, ADAM19, PHLDB2, HEXA, CFD, RAC1, IRF6, BIRC5, HBB, PPP1R9A, GTF2H5, GAA, NAXE, CCDC27, ZSCAN31, MMP7, TLE3, SLC2A4, GCNT4, VCL, SNHG12, NOS2, SLCO1B3,
ANGPT4, PTPRD, CGB1, CFAP74, DDX12P, ZC3H3, EMCN, TAF13, PTPN12, MMP28, BIRC6, CAMSAP2, CD40LG, SULT1C2, CHRFAM7A, BCL6B, CDKN2A, PPP1R13L, ACBD6, PITRM1, MTBP, XIAP, NUDT2, UGT1A3, GORASP1,
CLDN7, CXCL14, VCAN, KLF2, GATA4, CTCF, TMED4, MUC15, CD200, CKM, ACKR5, GZMB, MIR17, PARG, ATAD3A, CYP4B1, CYB5R3, PF4, RAMP1, HSP90AA1, LGALS14, CASP14, PCDH1, DLL1, RAC3,
TGFBR1, CD38, CTNNB1, SLC7A6, LDHC, SLC3A1, IDH2, PARK7, CD83, MDFIC, FGD1, PTER, DDIT4, DDAH1, AOPEP, HBE1, APLNR, GATAD1, TEAD4, PROC, HBG2, POFUT4, TXNRD3, MPP1, CST4,
AGPAT1, CYP17A1, PTPRB, ITGBL1, PARM1, CLEC12A, TNC, CYB5R5, CFB, GJC1, AGO2, LOC102724852, AURKAIP1, C19orf33, CCL5, PPIH, GNLY, ADAMTS1, CDK4, DUSP9, MMP11, FBLIM1, HMX2, FAM50B, MOGS,
IL15, ACVRL1, SGPP1, VIP, LUM, PRR16, BMP2, MDM2, PRRC2A, ABCG1, BAGE2, CLDN4, LBR, MT2A, F10, RBSN, SDHA, XDH, SLC23A1, SLC38A5, KCNE5, ATP11A, PDE5A, CIITA, B3GNT4,
SHROOM2, HNRNPAB, H3-7, OLFML3, SNRNP40, TGFBRAP1, NOX4, SRM, CKMT1A, CYGB, RXFP1, ERBB4, AMBP, NRP2, CDKN1A, DIO1, FNDC3A, CYB5R4, BBS1, H3-3B, H3-3A, ISG20, UBE2Z, SHROOM1, CDH2,
FASTKD2, SLC7A3, ISG15, ABCB11, IDE, PPIA, PON2, ZNF146, AGA, DMD, TLR1, PHB1, HDAC9, ABCC4, MYOF, EGR1, SH3PXD2A, MAGEA10, SLC16A4, CDC50CP, LY6G6C, ZHX2, CD82, TEF, CYB561A3,
ADORA2B, CKMT2, SLC35A2, EPB41, KLRC1, GSDMD, CTRL, PLAG1, PLPP1, NAGA, CNN3, PSMD8, HSPD1, GCNT1, THAP2, SPMIP8, ADAM17, YRDC, GMNN, PNMA1, TLR8, CITED2, CYB5R1, CCDC86, GANC,
F11R, LTF, ITGA11, NTSR1, SPTLC3, PDIA2, STARD3, HOXA13, SPATA6, TAC3, PLEK, DDX11, CBL, CYB5R2, C3, TNFRSF17, AIRE, AFF2, PSG7, SLC19A1, LHCGR, SSC5D, NTN4, ADGRL2, PGK1,
SULT1A1, LAMP2, TH, MB, KL, SLC16A3, LRRC4, RMDN3, CYP1B1, LAMC2, COL1A2, TUBA1A, FCN2, CD63, SASH1, LIG3, CSDE1, TMEM185A, SAA1, SLC15A4, SPARC, PLPPR5, EPO, KCNJ13, ZNF236,
COLEC12, FPR1, FAAH, VGLL2, FHL1, FCGR2B, KAT5, HS3ST3A1, CPE, ERAP2, GFAP, ARHGAP23, PRTN3, GADD45A, PPP1R13B, KCMF1, RELA, SLC10A2, ZNF629, GRB14, HSD17B14, ZNF763, ZNF501, DNASE1, PGRMC2,
HLX, RBP2, MMP21, YWHAZ, ASAH1, SLC10A7, TJP2, LILRP1, HMGB1, RPS6, CCN3, HEMGN, ZNF569, DPPA2, ASB8, RPS24, RPA1, PDGFA, SNX13, WNT3A, TDO2, ZNF324, PIDD1, GBP6, CEBPB,
MMP19, SEPHS1, TARS2, PALLD, CRIPTO, NPHS1, HOXB6, ENPP1, CLDN24, RASL11B, SIRT1, SRRM1, ANGPTL4, SMTN, RAB6A, FADS2, CSNK2B, CALU, PTGER2, ZFYVE9, RSPO3, HFE, MTTP, COPS6, RAB29,
ALAD, PRSS36, BIRC7, SLC22A1, TRIM37, PUM3, CLDN5, BMI1, SLC13A1, PIH1D1, DHRS4, ZNF44, ADK, ZNF284, CYTH3, HOPX, FUT1, B3GNT1, TLR6, CRNKL1, ARG2, IL11, SERINC5, S100A11, NAGLU,
ISM1, HECTD1, AQP1, AHCY, NIN, PAGE4, TXNDC12, ILK, B3GAT1, SLC7A4, ADAM30, FGF3, C1R, BACE1, MDH2, TYRO3, KHK, TAGLN, OXGR1, ADRB1, DPH5, ROCK1, OSM, COL12A1, LYPD6,
TRAF2, KITLG, FOXO4, GIMAP1, A2ML1, HS6ST2, CRIM1, RASGRP2, ATP5PF, AFTPH, IGFBP7, SEPTIN2, DDX46, SAMD4A, WDFY1, PYM1, GJA4, TLE2, ERMAP, ENTPD2, PPP2R3C, PTAFR, CEP43, HNF4G, NFKBIB,
ABCF1, IL17F, PHF5A, NACA, AP4M1, PITPNB, METAP2, CREG1, MAEA, NUS1, TMEM70, MOAP1, CXCR1, COL8A1, HJURP, EVC, SEPTIN5, ZNF175, PRCP, AAMP, EGFL7, CHST7, DNAJA4, THSD7A, CXCR2,
SMARCAD1, COL8A2, PDGFC, NFKBIE, STK3, POU2F1, IKBKB, SYMPK, DNM1, HES3, DDOST, TNFSF15, EGLN3, CD58, SELPLG, ACTG2, LAMTOR2, PLIN4, SLC26A7, PCF11, EMILIN1, VASP, RAB34, RASIP1, FGF5,
IL33, PFN1, ITGB1BP1, CD226, RHOC, TRAPPC10, PXN, FUT7, TCIM, PSMC3, SNN, SSPN, GPER1, CR1, GOPC, CD93, GPRC5B, CENPA, TMED10, CHORDC1, CHRM3, CMAHP, IL33R, ETHE1, LGALS9,
LAIR1, SERF1A, SERF1B, H2AX, CXCL5, F12, RPS6KB1, ELP2, IL13, HNRNPH1, ATIC, RAPGEF3, PPP2R2A, CNDP2, GPC1, RIPK3, TRIM22, MAPK12, CD7, NCOA3, DNAJA1, DDX21, SRGN, CITED1, MALL,
WEE1, ST8SIA6, ECE2, CDKN1B, HMGA2, DLL4, RPL7A, MAGED1, CCN5, S1PR1, RRM1, TESK1, HK3, CYBA, SLC27A6, RBMS1, NACA3P, CCL13, IFI16, PDE4C, HMGCR, ROBO4, CCR3, NFE2L2, CEACAM3,
NBPF8, CEACAM8, TXNIP, CHST2, ADAMTS13, FUT6, MADD, SLC26A6, HOXD9, BORA, FOXO1, LAIR2, RASGEF1C, ESM1, PLEC, REL, FGFRL1, PTEN, ST8SIA2, SPHK1, ZNF85, BIRC2, GYS1, PDE1B, LAMP1,
CDH13, SLC7A7, CAST, OPHN1, HOXA9, S100A13, NBAS, IL5, PDE4A, MARK3, METAP1, NR1I2, MPL, PLA2G4A, TUBE1, PTGER3, MIR146A, CYP2C8, COL11A2, TP53BP1, COX5A, CCNB1, CASK, SOX13, DHPS,
CXCL16, KRT1, PRDM1, SAA4, F2RL1, CCN6, ANXA7, PRLH, PLCB4, TSPAN17, STK25, SEMA5A, USP7, BECN1, KLF4, SET, SLC26A3, CDX4, MAP4K2, KNDC1, GLO1, KLF5, DCTN2, NCOA1, SMPD3,
COL11A2P1, NUP98, COX17, BEND3, CCL20, BTNL9, RBM15, USP18, ANLN, CDC27, MYLK, MAP4, MAP4K4, LGR5, GP1BA, PNN, URI1, GBE1, ZC3H12A, INHBB, PKN3, ATF3, SNAP91, CD109, C1QB,
STX2, CAVIN1, IFNB1, DGKZ, GALC, ARHGEF2, STK11, IGHV3-30, TXNDC17, ROBO1, RTN4R, CCR2, EMG1, CD47, CTSG, LOXL1, ABCE1, CD5, RND3, FGD5, PHB2, CCR8, CD1E, EFNA1, HADHB,
GIPR, DGKA, AGPAT2, PLA2G12B, CA4, ASS1, DDX5, ADAM15, PRKCA, STX1A, RHOB, HDAC7, PDZD4, SERPINA5, STC1, PI3, ABCA6, COL5A1, NEU3, TFCP2, PDE3B, CNMD, TMSB4X, CD151, HEY2,
ANGPTL5, UCP2, FOSL2, ERN1, NUCLEOLIN, CDK6, RENBP, HDAC5, NOX1, CXCL3, C1S, CACNB3, TSPAN15, RNASE4, TSPAN14, RECK, UGP2, NOTO, CCL23, ATG13, ATF4, GPC4, PRDX4, AMHR2, PAGE1,
ZNF83, RRAS, GIPC1, WTAP, INHBA, TNXB, GYPA, MRC1, CSK, FOSL1, AMT, KCNN4, SELENOS, PAX4, KRIT1, CDKN2C, NFAT5, KLRB1, SCN2A, SNX24, ROCK2, PLCL1, GBP1, SEC63, ARHGAP35,
HECA, FAU, PRKD1, ZMYND8, PTK2, MIR221, BRMS1, SOX18, LRPAP1, IL27RA, BMPR1B, BRMS1L, FLT3LG, DKK2, LTA, CD1A, AKAP12, LPAR2, PLA2G10, CRK, IL2RG, RYK, XCL1, IL16, MAP1LC3B2,
CYSLTR1, SRSF4, E2F7, CD27, IFI6, SAMD11, NUDT6, GCHFR, OR10A4, SLC25A16, DOHH, RBFOX3, JAML, CSTL1, RCAN1, AZU1, CCS, PLXNA1, EML1, ACKR3, SUSD6, EQTN, MAN1C1, ATF6, FCER1A,
ADRA2B, CDC42EP1, NFKB2, PCSK6, NCKAP5, EEIG1, ZC3H12C, DDIT3, CCR7, NOTCH4, MFGE8, C1QC, TMEM53, CD24, DIABLO, IL7, CCL16, CUL1, ZCCHC10, RMC1, RNASE2, IL7R, HLA-DQB3, IRF1, DNPEP,
STRC, STRCP1, HRH1, EVPL, AS3MT, E2F8, BMX, ELOA, ANTXR1, BIRC3, IMP3, ENHO, DUSP4, PPP3R2, ARF3, TGIF1, TSC22D3, TRAF1, LAMA4, ZNF699, CGN, PDHX, BMP8A, ESYT1, TSPAN33,
RAMP2, FER, ZNF444, FXYD5, PLCG1, ATM, EED, IGLV7-43, NGFR, ABL2, SMAD5, GADD45B, ENOX1, TNFRSF6B, PTK2B, ARHGEF15, COBL, NDRG1, RAD9B, CD164, MIR21, LRIG1, PCSK7, SERPINF1, JPH3,
FANCL, SLC30A5, NKIRAS1, SOX9, STX1B, CSF3, CTTN, NOG, FPR2, CARD17P, NBPF10, P2RX1, ATG5, PAK1, PRPF19, CASQ1, CASQ2, PHACTR1, PCDH8, AIFM1, NHLH1, TMEM43, OR10R2, UBE3A, RELB,
MTR, LAMB3, CTNND1, DUSP16, VASH1, MDK, GJB1, ID3, GDF2, DDA1, SIRT6, BMPR1A, IGSF5, TGM2, FADD, CCR4, CTLA4, EDA2R, UBP1, CFL1, GRB2, SHMT2, ATP2C2, TNFSF4, ACAN,
ATF2, PKN1, SCYL1, CACNA1H, SLMAP, MAN1A2, NCR1, CDCA8, OGT, PPM1B, IL2RA, BTN2A1, HLA-DRB4, DUSP5, KCNG2, H1-3, STAB1, CCR1, ATP5MK, UGCG, RBMS2, TEAD1, EPHA2, TRIB3, CCR6,
FARSB, PML, FBLN7, MAP2K4, IL32, TRPC1, NAAA, MAP1LC3B, IRAK1, MAPK11, CSN3, KLRK1, COG2, TPM1, SNTA1, CD207, ZNF71, SEPTIN11, IRX6, MYD88, TGFBR2, BMPR2, GSTT4, TFAM, GSTT1,
EEA1, KIR3DL2, GCLM, MS4A2, CHST4, KCTD13, THRAP3, PGRMC1, LAG3, CLC, IGKV1D-42, HOXC9, RET, KLF1, RHEBL1, GPHRB, ITM2B, TAL1, PDE4D, CLEC11A, ELOB, ADD3, PROX1, SMARCC1, FARS2,
ARHGEF12, RAB30, TNXA, TFEC, ZNF580, IL6R, TNFRSF18, TIRAP, LYPLA1, PTPA, KLRC2, GDF5, RIPK4, H4C3, H4C2, H4C1, H4C6, H4C5, H4C4, H4C12, H4C11, H4C9, H4C8, H4C15, H4C14,
TRADD, EPHB2, TNFRSF9, PTS, H4C13, H4C16, A1BG, FGF11, EXTL3, MSTO1, MIP, ITGB8, TLR9, PPP6C, HBZ, FMO1, SLC7A11, ABCD2, TMBIM4, MAPK7, CD1C, LTBR, ITGB6, ANGPTL2, FZD5,
TBX21, IRX3, DNAJB6, RRAS2, PARD6A, ITGA7, MCEMP1, IGKC, KCNJ8, KIR3DL1, EPX, B3GALNT1, MBL2, TNS1, DKKL1, MIXL1, EPDR1, ARRDC1, CD320, SPG7, CCL4, PATE1, ADAT1, LMAN1, HSPA1A,
CTDSPL2, RPTOR, JAG2, MAX, CLDN10, RAG2, CCL17, PAK4, AKAP10, HLA-DQB1, MPDZ, GJC3, RAG1, CALHM2, FCN1, HOXD13, BMP8B, CDT1, PPBP, CCNH, SLC29A4, HLA-DRB5, PRSS58, UTRN, SARDH,
SLC34A2, ADGRL4, ORMDL2, GNG10, GNAZ, UBR5, MYH11, TRAC, PI16, CYTH1, KIR2DL1, NDUFV1-DT, IGHV4-39, TNFSF9, RAB13, IL3RA, CCND3, SLCO1C1, WBP1L, MFN1, PRKN, TES, TCOF1, PLEKHN1, CXCR5,
COL17A1, SNRNP200, NFATC2, FCER2, KIRREL1, NSG2, UHRF1, PDXK, DEK, OSTC, ITPR3, TPH1, UBR1, ABCD4, SCG5, HLA-DPA1, SIKE1, CDS2, SLC29A3, FAT1, CCNE2, STAT4, NOCT, MKRN2, DST,
FGF14, POU3F4, KLF7, CLDN8, DPP6, TLR7, ORMDL1, IL9R, RNASET2, GSX1, ITPR1, NCS1, SRD5A1, MASP2, LONP1, PRC1, RPS4Y1, TRAPPC9, TNFAIP2, GPD1, KEL, CHD1L, ZNF185, TLR5, YBX3,
TRIM13, CCN4, IGF2BP1, ABL1, SETD2, CXCR3, MCAT, CD276, SLC8A1, PAX5, GSTO1, TPSAB1, ETV6, PLK2, MAD2L2, JUNB, AK7, CCL4L1, NR2F2, AFDN, FBXO44, PKP2, GAD2, PXDN, LALBA,
BCL11A, PPIP5K1, ADGRF1, FGF13, BCR, GAST, MKKS, FGF10, FOXG1, NLN, KIR2DL2, MARVELD2, CD48, AGO3, TPSB2, CASP5, DNASE1L3, NKX1-1, CDX1, ESRRA, MIR184, CCL22, SH2D1A, FLAD1, MT1B,
PAX2, BPGM, UGT1A6, DFFB, STXBP1, EEF1A1P6, ALAS2, LIMK1, CFP, ATG4C, B4GALT5, RPIA, RYR1, TBX3, PLA2G12A, TSPY3, TSPY10, WFDC2, MTMR11, HSF4, GNPAT, CDK7, ADRA1B, NDUFS2, ARNT,
NCR3, GPLD1, WIPF2, E2F3, CCNA2, LRRC38, HOXA1, TNFRSF4, MLLT3, DCT, DAPK2, APP, B4GALT6, FEN1, NPPB, PRKCG, BCL6, TNFRSF11B, SLC52A2, NR2C2, WNT10B, TRDN, LTC4S, RPP21, AKR7A2,
HPN, APOC2, PSMD4, CD3G, TRIAP1, CNTN6, ZFPM1, ADAT3, GNA14, ECM1, TFE3, CSF2RA, KIF1B, SLC39A14, RORA, CCL3L1, BMP1, GPR162, PON1, NUMB, LPGAT1, ST14, MT1H, HSP90AB1, ANGPTL3,
INPP5A, SOCS2, AHRR, EIF3A, RICTOR, FZD1, HPSE2, RRS1, STMN1, APOA2, CCL4L2, ZC3HC1, FOXJ2, MARS2, PRIMA1, CD160, CCL19, ARHGAP45, VWCE, LDB1, NFKB1, PAFAH1B1, KMT2B, SEM1, TIA1,
NEURL1, MORC1, ORMDL3, MEIS1, NRL, MFN2, LSR, IGHA2, IKZF3, RAPSN, SHC2, HLA-DMA, CABIN1, CLEC3B, PRPF18, VSTM1, FOXD3, PIGT, BRS3, INSM2, HPRT1, POU1F1, LIN52, TSLP, GALT,
IDS, LGALS4, SEMA3F, H6PD, ZPBP2, HLA-DRB3, MCM2, AK6, CDC42BPA, EEF1A1, RNF112, THBS2, SLC2A5, SPHK2, DSG2, SLC45A2, GRM1, RARA, AVPR1A, CDC73, B3GALT4, GREM2, MICA, SLC39A4, EFNB1,
RAB8A, C7, CA10, CES1, MTARC1, GSTT2, BEST3, GSK3B, CIB1, OAT, HBQ1, IGLV2-14, CCNE1, SFTPC, EBF1, TMEM176A, TARP, UHMK1, SLC1A6, GPBAR1, ZMYM3, UROS, MYO1G, GSTT2B, BNIP3L,
TRIM8, SCN1A, HSD17B11, ESD, MT1M, CACNA1B, TCN1, VCP, LARS1, CLEC4C, AAAS, PTGER4, LILRA1, BCKDHA, CAMK2B, ETV3, GFER, FGF17, CACNA1S, CRISPLD2, LPCAT2, TYR, KRT17, SLAMF1, SYK,
UMOD, VIM, IGHV1-69, IL4I1, PLCB2, SKP1, GAS6, MAB21L1, LST1, RARRES2, IRF7, SLC35C1, AADACL3, USF2, PODXL, HMGA1, BPI, SALL4, ICAM4, PRRX1, PRG4, KRT36, IGLL5, SAMHD1, CCL8,
CDC25A, TRPM7, CXADR, JAKMIP1, PELO, JAK3, CXCR6, EPB42, RAC2, MIR145, EPHA7, MUSK, GNL3, FUT9, GNE, CAMKV, PIM2, HAT1, MAP2, HHAT, ABRA, L3MBTL1, LINC00207

Gene set: placenta
The vascular organ in mammals except monotremes and marsupials that unites the fetus to the maternal uterus and mediates its metabolic exchanges through a more or less intimate association of uterine mucosal with chorionic and usually allantoic tissues; also: an analogous organ in another animal. (BRENDA Tissue and Enzyme Source Ontology, BTO_0001078)
